# prostate gland stromal morphogenesis

Organism: Macaca mulatta
Source: Gene Ontology annotations
Aspect: biological process
Evidence codes: IEA electronic annotation

The process in which the prostate gland stroma is generated and organized. The prostate gland stroma is made up of the mesenchymal or fibroblast cells of the prostate gland.

Genes annotated directly (1):
- CRIP1 (cysteine rich protein 1): involved in, IEA

Identifier: GO:0060741
Parent terms: is a developmental process involved in reproduction; is a anatomical structure morphogenesis; part of prostate gland morphogenesis; part of connective tissue development
